# PMC2937064__F1

Organism: Homo sapiens
Source: Harmonizome dataset PFOCR Pathway Figure Associations 2024
Set type: pathway
Association: protein-pathway associations extracted from figures in published literature
Measurement: association by literature curation

Leptin, IGFBP3, and rapamycin suppress the IGF-1 signaling pathway to preserve naïve T cells and promote longevity (Pathway Figure Optical Character Recognition, )

Genes (7):
- CD27 (CD27 molecule)
- IGF1 (insulin like growth factor 1)
- IGFBP3 (insulin like growth factor binding protein 3)
- JAK2 (Janus kinase 2)
- MTOR (mechanistic target of rapamycin kinase)
- PDK1 (pyruvate dehydrogenase kinase 1)
- STAT3 (signal transducer and activator of transcription 3)

Study: PMC2937064
Link: https://pfocr.wikipathways.org/figures/PMC2937064__F1.html
